# complement-mediated synapse pruning

Organism: Mus musculus
Source: Gene Ontology annotations
Aspect: biological process
Evidence codes: IMP mutant phenotype

Synaptic pruning mediated by complement system signaling.

Genes annotated directly (4):
- Itgam (integrin alpha M): involved in, IMP (occurs in dorsal lateral geniculate nucleus; results in maturation of retinal ganglion cell; part of vertebrate eye-specific patterning; occurs in post-embryonic organism) PMID:22632727
- Trem2 (triggering receptor expressed on myeloid cells 2): involved in, IMP PMID:30548312
- C1qa (complement component 1, q subcomponent, alpha polypeptide): involved in, IMP (part of vertebrate eye-specific patterning; part of neuron remodeling; occurs in dorsal lateral geniculate nucleus) PMID:18083105
- C3 (complement component 3): involved in, IMP (part of vertebrate eye-specific patterning; part of neuron remodeling; occurs in dorsal lateral geniculate nucleus) PMID:18083105

Identifier: GO:0150062
Synonyms: complement-dependent synapse pruning
Parent terms: is a synapse pruning
